IGLC1 (Homo sapiens): relations recorded in curated interaction databases

IGLC1 interacts with COL1A1 (BioGRID) [PMID 24981860]; CUL7 (BioGRID) [PMID 24711643]; DCD (BioGRID) [PMID 24981860]; FOXO1 (BioGRID) [PMID 24981860]; HBB (BioGRID) [PMID 24981860]; HCCS (BioGRID) [PMID 24981860]; HP (BioGRID) [PMID 24981860]; HR (IntAct/BioGRID) [PMID 24981860]; IGHA1 (IntAct) [PMID 15174051]; IGHG1 (IntAct) [PMID 9530559, 15174051]; IGHV3-33 (IntAct) [PMID 2713105]; IGLV2-8 (IntAct) [PMID 2108322]; KPNA4 (IntAct) [PMID 22810585]; L3MBTL4 (IntAct/BioGRID) [PMID 24981860]; LCN1 (BioGRID) [PMID 24981860]; NSD2 (IntAct/BioGRID) [PMID 24981860]; NTPCR (BioGRID) [PMID 24981860]; PAX3 (IntAct/BioGRID) [PMID 24981860]; PHF23 (IntAct/BioGRID) [PMID 24981860]; PMM2 (BioGRID) [PMID 24981860]; PRR4 (BioGRID) [PMID 24981860]; SERPINA1 (BioGRID) [PMID 24981860]; SGTA (BioGRID) [PMID 16189514, 25416956]; SLX4 (IntAct) [PMID 19596235]; STATH (BioGRID) [PMID 24981860].
IGLC1 interacts with STK4 (IntAct) [PMID 23386615]; TRIM67 (BioGRID) [PMID 36215168]; UBQLN1 (BioGRID) [PMID 16189514, 21516116, 25416956]; UBQLN4 (BioGRID) [PMID 16713569]; WWOX (IntAct/BioGRID) [PMID 24981860].
IGLC1 is in a complex with IGHA1 (IntAct) [PMID 14681455, 20176268]; IGHA2 (IntAct) [PMID 14681455, 20176268]; IGHD (IntAct) [PMID 12461567, 14681455, 20176268]; IGHE (IntAct) [PMID 14681455, 20176268]; IGHG1 (IntAct) [PMID 14681455, 20176268]; IGHG2 (IntAct) [PMID 14681455, 20176268]; IGHG3 (IntAct) [PMID 14681455, 20176268]; IGHG4 (IntAct) [PMID 14681455, 20176268]; IGHM (IntAct) [PMID 12461567, 14681455, 20176268].